Organism: Rattus norvegicus
Source: Rat Genome Database disease ontology annotations
Evidence codes: ISS sequence or structural similarity

Genes annotated directly (1):
- Slc29a1 (solute carrier family 29 member 1): ISS from MouseDO

Disease: diffuse idiopathic skeletal hyperostosis
A calcinosis that is the calcification or a bony hardening of ligaments in areas where they attach to your spine.
Identifier: DOID:6652
Synonyms: ankylosing vertebral hyperostosis with tylosis; DISH; disseminated idiopathic skeletal hyperostosis; Forestier's Disease; Forestier disease; Forestier Rotes disease
Parent terms: is a calcinosis; is a hyperostosis; is a Spinal Osteophytosis
